# modification

Organism: Homo sapiens
Source: Harmonizome dataset GeneRIF Biological Term Annotations
Set type: biological term
Association: gene-biological term associations from literature-supported statements describing functions of genes
Measurement: association by literature curation

Genes (699):
AASDH ABCA1 ABCB1 ABCC2 ABL1 ACE ACLY ACO2 ACP5 ADH1B ADIPOQ ADM AGO1 AGO2 AHSP AICDA AIMP2 AKAP5 AKR1B1 AKT1 ALAD ALB ALKBH5 ALKBH8 ALOX15
ALPP AMD1 ANG ANXA2 APAF1 APEX1 APOA1 APOA2 APOB APOH APP AQP2 AR ARF1 ARG1 ARG2 ARHGAP21 ARHGDIB ARHGEF1 ARL13B ARNT ARSB ATF7IP ATG3 ATG4B
ATG7 ATM ATP2A2 ATP6V1F ATR ATXN1 ATXN3 AURKA AXIN1 BACE1 BANP BCAT1 BCAT2 BCL2L14 BCYRN1 BDNF BHLHE40 BMI1 BMP1 BMP15 BRAP BRCA1 BRCA2 BTD BTG2
BTK BTRC BUB1B C1GALT1C1 CACNA1D CAMK4 CAPG CASP3 CASP8 CASP9 CAT CAV1 CBL CBR1 CBX3 CCL2 CCL5 CCNA1 CCND1 CCNE1 CCNT1 CCNT2 CCR5 CCR7 CCS
CD151 CD209 CD274 CD36 CD40 CD44 CD47 CD63 CD9 CDC14A CDC45 CDC6 CDH1 CDH5 CDK5RAP1 CDK9 CDKN1A CDKN2A CEBPA CEBPB CENPA CENPF CEP41 CETP CFH
CFTR CHAC1 CHD8 CHEK1 CHEK2 CHRM3 CHUK CIITA CITED4 CKM CLSPN CNBP CNOT12 CNOT2 CNR2 COPS5 COPS9 CORO7 CREBBP CRH CRTC2 CRYAA CRYAB CRYGS CST3
CST7 CTCF CTLA4 CTNNB1 CTR9 CTTN CTU2 CUL1 CUL3 CUL5 CXCL12 CXCR4 CYP17A1 CYP2E1 DAG1 DAXX DDX21 DDX5 DEFB1 DELEC1 DES DHPS DIAPH3 DIRAS3 DLG1
DNMT3A DNMT3B DOHH DPP8 DPP9 DPYD DTX3L DUSP1 DUSP6 E2F1 ECT2 EED EGF EGR1 EHMT2 EIF2AK2 EIF5A ELAVL1 ELF1 ELK1 EP300 EPAS1 EPCAM EPM2A ESR1
ESR2 ETS1 ETV5 EZH2 F2 F3 F7 F8 FADS1 FANCC FEZF1 FGB FHIT FKBP10 FLG FLNB FMR1 FOS FOXA2 FOXO1 FOXO4 FOXP3 FSHR FTO FUS
FZD3 GALNS GALNT3 GAPDH GAR1 GATA4 GATA6 GCLC GCLM GCNT2 GFI1 GGA1 GGCX GKN1 GLIS2 GLO1 GLRA1 GLRX GLYATL2 GNB3 GPBAR1 GPSM1 GPX1 GRIA1 GRIN2B
GRK4 GSN GSTA1 GSTA4 GSTM1 GSTP1 GSTT1 GUCY2C H2AC20 H2AC21 H2AX H2AZ1 H2BC26 H3-4 H3C11 H3C7 H4C16 HAS1 HBA1 HBB HDAC1 HDAC2 HDAC3 HDAC4 HDAC6
HDAC9 HDLC3 HERC5 HHAT HIC1 HIF1A HIPK2 HLA-A HLA-DRA HLCS HMGA1 HMGCR HNRNPA2B1 HNRNPK HOTAIR HP HPSE HRAS HS3ST3B1 HSF1 HSPA1A HSPA8 HSPB1 HTATIP2 HTR1A
HTR2A HTR3A HTRA1 HTT IBSP ID1 ID4 IDI2 IFIH1 IGF2 IGF2R IKBKB IKBKG IL12B IL13RA2 IL1A IL2 IL32 IL4 IL6 IL6R IL7 ING4 INS IRAK1
IRAK2 IRF1 IRF3 IRF7 IRS1 ISG15 ITGA5 ITGAM ITGB3 ITM2B JAM3 KAT2A KAT2B KAT6A KAT7 KAT8 KCNH2 KDM1A KDR KEAP1 KLF2 KLK6 KMT2A KMT5A KRT4
KRT7 LAMP1 LARGE1 LAT LBR LEF1 LGALS1 LHB LMNA LPA LTBP4 LYN MAN1B1 MAP1LC3A MAP1LC3B MAPK1 MAPT MARCKS MB MBD1 MC1R MCL1 MCM3AP MDM2 MDM4
MECP2 MELK MELTF MEPE MET MGAT3 MGAT5 MGMT MIF MIP MIR144 MIR17 MIR182 MIR185 MIR219A1 MIR373 MIR429 MME MMP1 MMP12 MMP14 MMP3 MMP9 MOCS3 MOXD2P
MPG MPO MRE11 MRM1 MRM2 MRM3 MRTFA MT-ND2 MT-TA MT-TM MTDH MTHFR MUC2 MUC5AC MYC MYCN MYD88 MYLK MYO5B MYOC MYOCD NBN NCAM1 NCOA2 NCOR2
NEDD8 NEWENTRY NF2 NFATC1 NFATC2 NFE2L2 NFKB1 NFKBIA NHLRC1 NKX2-5 NLRP10 NME8 NMNAT1 NOS2 NOS3 NPPA NQO1 NR0B2 NR3C1 NRP1 NTRK1 NUMA1 OAZ1 OAZ2 OGA
OGG1 OGT OLR1 ONECUT1 OPRK1 P2RX7 PABPC1 PADI4 PAK1 PARK7 PARP1 PCNA PDCD1 PDHB PELP1 PFKM PGR PHB1 PHC3 PIAS1 PIAS2 PIAS4 PIK3R1 PIM1 PIN1
PIP5K1B PKM PLA2G10 PLA2G2A PLA2G4A PLA2G7 PLCB3 PLEC PLK1 PLOD2 PML PMS1 PODXL2 POLR2M PON1 POU2F1 POU5F1 PPARD PPARG PPIB PPP1CA PPP1CB PPP1R10 PPP1R9A PPP1R9B
PRDX2 PRKAB1 PRKAB2 PRKACA PRKCA PRKCD PRKCQ PRKD1 PRKDC PRKN PRMT1 PRMT5 PRMT7 PRNP PROC PROM1 PRORP PSEN1 PTEN PTGDS PTGS2 PTK2 PTK6 PTMA PTPRF
RAB11FIP1 RAB1A RANBP2 RAP1A RAPGEF3 RARA RARB RASGRF1 RB1 RB1CC1 RCHY1 RCOR1 RDH12 RELA RICTOR RIGI RIMKLB RNASE3 RNF4 RPA1 RPS3 RUNX1 RUNX2 RUVBL1 RXRA
SAFB SAT1 SATB1 SCARB1 SCN5A SELPLG SENP8 SERBP1 SERPINA1 SERPINB5 SERPINE1 SERPINI1 SETD2 SETMAR SETX SFRP1 SFRP2 SFTPA1 SHANK3 SHMT1 SIN3A SIN3B SIRT1 SIRT2 SIRT5
SLC16A2 SLC1A3 SLC4A1 SLC6A1 SLC6A4 SLCO2B1 SMAD2 SMAD3 SMAD4 SMN1 SMN2 SMPD1 SNAI1 SNCA SNCAIP SNRNP70 SOCS1 SOD1 SOD2 SOD3 SOX9 SP1 SP3 SPI1 SPP1
SPRN SPTA1 SPTB SRC SRPK1 SRR ST14 ST8SIA1 ST8SIA2 STAT3 STAT5B STK11 STMN3 STT3B STX1A SUMO1 SUMO2 SUMO3 SUZ12 SYK SYN1 TAF4B TAF5 TANK TARDBP
TBX21 TBX22 TBXA2R TCERG1 TCF7L2 TDP1 TERC TERT TET1 TGFB1 TGM1 TGM2 THBS1 TIMP3 TLR2 TLR4 TLR6 TLR8 TLR9 TMPRSS15 TNF TNFRSF10B TNKS TNNI3 TOLLIP
TOP2A TOPBP1 TOPORS TOR1A TP53 TP63 TP73 TPMT TPPP TREX1 TRMT10C TRMU TRPA1 TRPV1 TSC2 TTLL12 TTR TUBB3 TXN TXNRD1 TYW2 UBC UBD UBE2I UBE2N
UBE2V1 UCHL1 UHRF1 UIMC1 URM1 USP7 USP9X UTF1 UXT VASP VCP VDR VRK2 VWF WASF1 WIF1 WRN XRCC4 XRCC6 YY1 ZBTB16 ZFYVE9 ZNF143 ZNF451
